GOBP_FIBROBLAST_MIGRATION
Homo sapiens, MSigDB 2026.2.Hs, GO biological process

fibroblast migration

Exact source: GO:0010761

Members (42):
- ACTA2 (actin alpha 2, smooth muscle)
- AKAP12 (A-kinase anchoring protein 12)
- AKT1 (AKT serine/threonine kinase 1)
- APPL1 (adaptor protein, phosphotyrosine interacting with PH domain and leucine zipper 1)
- APPL2 (adaptor protein, phosphotyrosine interacting with PH domain and leucine zipper 2)
- ARHGAP4 (Rho GTPase activating protein 4)
- ARHGEF7 (Rho guanine nucleotide exchange factor 7)
- BAG4 (BAG cochaperone 4)
- CCN3 (cellular communication network factor 3)
- CLN3 (CLN3 lysosomal/endosomal transmembrane protein, battenin)
- CORO1C (coronin 1C)
- CYGB (cytoglobin)
- DDR2 (discoidin domain receptor tyrosine kinase 2)
- DMTN (dematin actin binding protein)
- FER (FER tyrosine kinase)
- FGF2 (fibroblast growth factor 2)
- GNA12 (G protein subunit alpha 12)
- HAS1 (hyaluronan synthase 1)
- HYAL2 (hyaluronidase 2)
- IQGAP1 (IQ motif containing GTPase activating protein 1)
- ITGB1 (integrin subunit beta 1)
- ITGB1BP1 (integrin subunit beta 1 binding protein 1)
- ITGB3 (integrin subunit beta 3)
- MACIR (macrophage immunometabolism regulator)
- MIR145 (microRNA 145)
- MIR19A (microRNA 19a)
- MIR19B1 (microRNA 19b-1)
- MTA2 (metastasis associated 1 family member 2)
- PAK1 (p21 (RAC1) activated kinase 1)
- PDLIM1 (PDZ and LIM domain 1)
- PLEC (plectin)
- PML (PML nuclear body scaffold)
- PRKCE (protein kinase C epsilon)
- PRR5L (proline rich 5 like)
- PTK2 (protein tyrosine kinase 2)
- RAC1 (Rac family small GTPase 1)
- RCC2 (regulator of chromosome condensation 2)
- RFFL (ring finger and FYVE like domain containing E3 ubiquitin protein ligase)
- SDC4 (syndecan 4)
- TGFB1 (transforming growth factor beta 1)
- THBS1 (thrombospondin 1)
- TNS1 (tensin 1)
